# ETS1 (ETS proto-oncogene 1, transcription factor) (part 2 of 4)

Organism: Homo sapiens
Source: TFLink, small- and large-scale evidence

Targets, continued:
DYNC1I1 CMTR1 ZEB1 IL17C IQCN MRPL13 SH3GLB2 LYAR HPS4 THSD8 ACKR1 PRICKLE3 FYTTD1 FKBP1B TMTC3 HELZ FGF11 DPH3 CATSPER1 TNF WAPL MAVS CXCL3 ZNF816 ZNF283
CALU EFHB TRBJ2-2P IGLV3-10 SLC35A5 TMEM182 PPAN TSHZ1 RBM33 TRIM16 DIDO1 TNFAIP8 DHRS4L2 NIPA1 EIF2S2 PAWR HIF1AN IK COL4A4 TMEM181 LYRM9 ARNT KLHL20 ADARB1 ZNF580
ADA2 TRIM7 TNNI3K ZNF146 CERS1 SKIDA1 RNF220 HROB TNPO3 NIBAN1 MOCS2 MEF2D UBP1 ORMDL2 PSD3 SOHLH2 NTMT1 GPRC5C HOXD13 PODNL1 ZNF470 SAXO6 ZNF461 EIF2D TMEM135
DDAH2 PDHB GRPEL2 C1QTNF5 TIMM10 DUSP13B SLC8A2 ZNF620 ASPH TMEM41B SAPCD2 CSRNP3 CES2 IFRD1 DCBLD2 CYP51A1 GLO1 WDR17 HEXIM2 ARFGEF2 POLE3 ASCC1 TMCO6 SYNGR2 REPS1
TRHDE GNG12 IL10RA SDSL TSEN2 HNRNPA1 TRPM4 LMBRD2 LRRN4 HACD1 PPA1 PATJ STEEP1 CPA1 C4orf33 USP34 ZNF391 CBFA2T3 ACSL1 ELP6 MS4A7 LGALS4 HOXA9 RTP4 MEPCE
FAM110D ZBTB22 JPT2 SCAPER SPIN2B NOL10 ANG GAS2 PFDN6 INSYN2A SOX18 GABRE CNOT1 TMEM60 NUP62 TMEM87B GLB1L2 CHIC2 MID1 AMBP ALG8 DLX2 ZNF681 FBXW9 CPT2
SPACA9 ZMYM6 FBXL16 OSBPL1A ADAMTS5 ADM5 DCUN1D3 CCDC40 PHETA2 KATNIP DACH2 UBE2D1 TRIM6 SPATS2L HMGB3 TXNL1 DCPS GNMT TET2 TMEM38B MCIDAS CCL28 PLEKHG5 FAM3B CCDC25
KRTCAP3 CDT1 CNMD LAMC2 IGLV4-60 PROX2 H3-5 LDLR TRUB2 FASTK TM9SF2 VMAC L1TD1 SLC12A4 VSTM5 TSEN15 FBXL18 GABPB1 ARFRP1 ZBED11 BSN TGFB1I1 CNTNAP5 TTC32 PHPT1
ARID3A PDIA3 PNCK ATP6V0C IRF2 TRMT2A SCN1A MSLNL FBLL1 PPFIA1 LAYN CCDC12 EIF2B4 SMPDL3B JAK1 DMRTA1 PGS1 ZNG1E DNAJB12 PNMA1 SDK2 PPP1R21 CNOT2 LSM7 TRAPPC4
IL6 PKN3 POLR2M HEPH CEP350 FABP6 IDE SH3KBP1 METTL14 ELOVL2 SLC22A15 P2RY6 MTCL3 MT-ND4 STT3A ZNF775 DMPK TRBV5-5 ANGPTL8 HOXB5 SBNO1 GTF3C6 ZMYM2 SMPD3 CIMIP6
PGGT1B NAGS CHURC1-FNTB SCP2D1 CFAP161 CFAP97D1 HDGF PHIP HEATR5B GNG10 OCC1 VAMP3 SNX32 KLK4 TRAV9-2 LCK ACRBP OGA GOLM2 RAB13 SLC2A9 UBE2V2 PTPRJ HAGH IMP4
SNX6 PTCHD1 RHBG PAX9 RUNX1T1 NIF3L1 CDK6 CGB1 FRMD3 NUP35 LRCOL1 CAPN15 RFK NEUROG2 ZNF569 RPS17 F2RL1 PPP4R3C MYOT SMPD4 SLC45A3 COPZ1 SCRT1 AMD1 KRIT1
PPT2 GRK6 CCNA1 FSAF1 LRWD1 STKLD1 SNX33 PPARGC1A VEZF1 NACC1 SPTLC2 FZD3 COPA PDCL ARLN IQCF2 AQP3 CIROZ COLEC11 IGF2BP1 SCYL1 EPB41L3 GFI1B TAFA2 ASGR2
MCM2 PSMA2 CMPK2 NDUFC2-KCTD14 NOL9 IER5 MLLT6 TFCP2 ETFB ZNF773 MROH9 IL36RN ACP1 KIAA0825 DNAJC11 SLC44A2 NBPF26 SUSD5 POT1 SPHK1 C17orf58 GNA14 IGBP1 ASXL2 CCDC90B
FAM186A PLEKHO2 ZNF112 CDCA4 ARFGAP3 RAD21L1 HCCS LRATD2 EPC1 ZNF844 PTPRCAP KAT7 BTBD6 PRR4 SRSF4 PHF21B RPS29 ATP6AP1L MCMDC2 HOXC12 SIRPA TRIO PRRG2 CDC25B TDP1
PTPN9 ZNF488 CFDP1 PLCL1 NRBF2 MAD1L1 AAGAB TMEM95 MAP4K5 CHD6 BMP8A RIN2 PFN3 RAMP3 ARPC2 CCDC134 TMSB4X MAGEL2 UBL7 HKDC1 ACBD7 ASAP2 TLL1 KCNH2 AGRN
PI4KA TERT COL6A5 RPS23 TCERG1 RBM47 IER2 FGD6 CELSR2 ARHGEF16 NDUFAF4 PEX1 MMP16 WAS GRINA RILPL1 CPB1 HEG1 SSTR1 CD83 AMN1 PPCS CD58 ZNF408 RYK
KIF5B CYP2B6 BCAT1 CALCB ZNF138 UXT CYB5R3 RIF1 ZNF665 MDH1B UBE2H TOB1 TMEM129 NOC3L DNAJC17 SIDT2 STEAP1B RPS18 ZNF205 FIBCD1 GARIN1B CKB USP53 RAD52 PRMT5
CD53 SLC22A11 SAGE1 FAM174A BLOC1S3 THRB NUP88 ACTN1 FAM120A SPOP ZBTB47 FBXL22 TMEM131L GEN1 FADD CSDE1 INO80D CYRIB TFPT ZNF829 ZNF501 CASP3 TMPO AIP RNF8
TMEM209 FRY APOD EPHA1 PATZ1 RASSF5 PRR25 KLF11 LOXL2 LZTS1 ALDH3A2 HSPB8 TBL1XR1 GRB7 NR0B2 SYCP2 CASP8AP2 DOLPP1 CCDC175 HEBP2 APOL2 FAM76B CXCL2 MTERF3 ZNF451
BARD1 POU2AF3 FAM131A EID3 SLC25A12 KDR CCDC183 SLC38A2 AKIRIN2 RBM26 PTMS AGMAT DCPH1 ZNF45 CMC1 CALCOCO1 TSPAN2 ZMYND19 ADAMTS12 SPDL1 RC3H1 STRN4 ZSCAN29 TSEN54 TENM1
DNM1 MAP3K12 SMARCAD1 NDP NRDC ACO2 PRKD2 STYXL2 ZBTB45 ZDHHC23 ZNF843 SPRY2 EEF2KMT SKIC8 RNASEH2B TSPAN15 PITX1 CCDC28A ERO1B DOCK4 C6orf15 ACSM2A HSP90B1 ALDH5A1 NBPF1
TUBGCP3 AS3MT GBA1 PIGF SMIM32 TMEM72 UTP14A SLC29A4 NCOA1 MSR1 FMNL3 ZC3H3 VCPIP1 CC2D2B UBB TUBA4B EED SPOCD1 UEVLD POLR3E EXOSC4 NFE2 SRI SLC35G2 CHKB-CPT1B
CNOT6L TMEM165 TAL1 PTAFR CEP126 TBCE AFDN EFNB2 TMEM67 ZC3HC1 TMEM184B RICTOR ARFIP1 RAB44 LPAR3 TUBA4A AMPD2 IFT81 OTUD1 ZNF519 MLYCD APP GOLGA5 FCGR3A MTIF2
UTP6 SLC2A6 UBE2Z LAMP3 DDA1 PIGR TSPYL4 LRFN5 TADA2A PTH2R SH3TC1 ZNF155 LRRC57 RAB30 PHF10 PAFAH1B1 GAL3ST1 COL7A1 PGR JADE3 GOLT1B DHRS12 NPEPPS KCNK13 ZCCHC18
ZMYND12 ZNF81 TOP2B FOCAD TPM3 PPP2R2A C2CD2L GDPGP1 SLC17A3 TNFRSF8 MEN1 TRIM52 SCAP SNF8 ORC6 CEP164 CARS2 SLC44A3 OGT FAM193A TTC39C KCNA6 MAPK12 LHFPL7 USP33
PDCD1LG2 ABCD2 BAZ1B PER1 KCNQ2 PLAC8 CAAP1 RRM1 PARK7 ZNF224 LIME1 TENT5D IL21 PINK1 LIN52 FGFBP2 MARCHF9 AMT NCAPH2 C2CD5 CSGALNACT1 ZBTB11 MTRES1 FGF16 MLST8
ATR PPP1R3D COL4A1 MAK NKAPD1 LHFPL5 RCOR2 EDF1 OLFM2 RPS6KA5 IGLV3-19 SPACA1 CXCL6 TTC14 C1orf174 INHA CSTF1 KBTBD4 KCTD19 KRT1 B4GALT5 UNC5C C7 TRABD2B AK9
ST3GAL4 TTPA USP14 PPIL6 TMED4 FCRLB CSDC2 WASHC5 HLA-DMA KTI12 SNRNP200 GBE1 MEGF10 ZNF442 TC2N ATP1A4 DUSP26 TANK TMEM63A DGKZ TBC1D5 MEX3C CDX1 YIPF3 CHCHD5
FXYD7 CYB561D2 CIDEA CRIPT BLTP3B CEP41 GATD1 SENP1 EXD3 LIPI POM121L2 KIF17 SAMD5 ENTPD1 LMO3 ZNF850 CATSPERZ COL21A1 TMEM132B TIGD4 C19orf53 RAB21 HPDL NEK3 ANXA1
FGD2 DCAF7 INPP5A GMDS DNAJC5 WBP4 JAKMIP1 DBH EMC2 ATP5MF SLC39A4 AGL PGRMC1 WTIP TBCB POLH NPFFR2 IRF2BP1 CLGN HNRNPUL2 ALX1 H3C15 PPIL3 ADCY10 CACNA1H
LNPK STK35 ZIC2 ZFAND6 HSPA6 OSBPL5 ZNF512 KCNQ4 SYNM DNTTIP1 ITPR1 TRG NAPRT NANS ZNF439 SYNJ2BP FZD9 CHAF1A SGO1 ZNF469 LAMC3 PTGES3 PSMC4 ZNF792 SCAMP2
NHLRC4 ECRG4 CDC37L1 PRRX2 TBC1D19 SMOC2 NUP188 C17orf113 RNH1 IDS CDC50B RHOBTB1 HOXD4 SARS2 MYL9 ZBTB1 MRPL50 KIAA0930 MEIOB PTRH1 AIRE CMTM7 TBCC ADCY5 SEPTIN7
SEM1 PDLIM1 HNMT ARHGAP30 CDC50A TTC38 ATP8A2 DSE VPS35 SNX17 GRIP1 DEAF1 RARB INTU CD1D PARP1 MTFR2 SLC22A14 GPR87 RPL5 LAMB2 PEX16 PI4KB CTSE SGCA
ARHGEF10 DHX58 UPP2 SPEN BHMT MEX3B SUCO THUMPD3 P3H3 KDELR2 DIS3L CEBPA SLC16A14 FGFR2 ATP9A SMARCA2 ZNF182 PLPBP LAPTM4A STK39 SLC25A4 CMIP CYYR1 IDNK MAMSTR
COBL SYNE2 TRIM69 GOLGB1 PAPOLA ABRA MAPRE2 DRC10 HAUS2 RNF121 TRAJ61 RB1CC1 FAM162A DNAJC14 ESF1 LYSMD3 EHD1 CLPX KCTD3 PRPF39 LRRC7 PCDH7 AKNAD1 ATOSB NABP2
NMT1 COTL1 CIRSR CAV1 MT-CO2 MBTPS2 INTS12 CNRIP1 SLC39A10 CEP19 CSE1L PIAS3 SHANK2 BCAP31 CTC1 PM20D1 KCNH1 PLAGL2 CALCOCO2 RP1L1 BMP6 NDN FLVCR1 DEPP1 TMEM54
EFL1 ZNF786 SACM1L PRMT2IP BRD2 MAP3K14 RNASET2 SPPL2A SH3BGRL3 KCNC3 SLC35A1 ANKRD66 ORC2 FKBP7 JAG2 CRABP2 MSN TSLIG3A MZB1 ALAD CDCA7 PDP2 ADAM10 AP1S1 NCAPH
NR2E1 AATF BCAM EDNRB POLR1G TTYH2 HSPA12B MPZL2 TMEM170A DCTN1 HGSNAT GNG13 LNX2 SYNGAP1 RAE1 CD28 BLTP1 ARL6IP1 ERO1A RAB18 DPEP2NB NEUROD2 SGCB WFDC10B MRPL44
ZNF382 AGFG1 MORN1 SLC9B1 CCM2L KLRC1 STAMBPL1 SEC24D PPP1R3B KATNAL1 C1orf50 PRDM11 ST3GAL5 STOML1 AKR7L FAM199X LCLAT1 ZNF397 LALBA CPLX2 B3GNT5 NHLRC1 GFUS MAST3 LYPD6B
MRFAP1 ZNF835 CAVIN3 CYSTM1 CSTB INHBE MAB21L3 APOBEC3H HSP90AA1 NR2F6 ETFRF1 NCBP2AS2 GOLGA8B ATG5 DNAAF3 CCDC43 ZRANB1 MLLT1 CCNB1 FNTA CFAP52 DUSP3 LRRC8E BCDIN3D ARHGAP22
RNMT RBM17 MAP2K4 ZNF143 ISOC1 TTI2 NOP16 DENND2C WDFY4 TNFRSF10D UQCRC1 NR3C2 NUDT16 SLIRP PRL ST8SIA4 ARSF PIGO HMGN4 UBA1 HS1BP3 TK1 DISC1 GRAMD2B PLCB1
ANAPC4 MTUS1 NID1 GRM1 APOA5 TSPAN16 HLA-E PPM1A CRMP1 TRAV41 GLTPD2 NUMA1 MTMR4 ZNF585B ZNF419 ZNF133 DNAAF9 CCDC157 MLANA ACE2 GGTLC2 MYD88 LIAS CREBZF ZNF672
MFSD2B CCDC8 DNAJC4 PSMD3 ADAR COMMD2 CNPPD1 PDHA1 COMTD1 PRKACB ASAH2B TRA TOB2 MPHOSPH10 UQCC4 MEMO1 SHROOM4 PLAU CD226 ACOX2 LOX OXTR IFI27 MTHFSD SPX
RPL35A TMEM125 MEIOC C5orf24 DDX27 ZHX2 EIF3D HFM1 CABYR RABGEF1 WWP2 FBXO31 RSL24D1 SIN3A GDI2 RPN1 HELQ EPSTI1 FITM2 ARSG CPNE5 DSTYK COPE GEMIN2 PMPCA
FAM167A SLC5A9 TBC1D2 IGSF9 TIGD7 RACGAP1 SELL TMT1B KCNK15 METTL25B ACSS1 UBE3D ZNF764 LOC102724652 PTGR2 SIX5 DDN USP11 EIF2AK3 GCSH FRMD4B HIPK3 EXPH5 NAA38 CCDC124
BACH1 MINPP1 CAPSL CHRNA3 AFF4 ACSM2B ILKAP PLCH1 SEC31A INPP5K TNNT2 TMEM25 MOSMO KLHL35 DDX17 TAPBP ZNF502 MLF1 ZNF514 SIN3B IFI30 INTS6L ISG15 IL20RA C1orf35
KIF1A SDR42E2 RBX1 AQP1 GPC6 MTHFS DRAM1 PIN4 ORC4 SSR1 ANKRD30BL CXCL11 RAMP1 S100A3 SLC12A6 RNPC3 FOXP1 HIGD1A NPFF HMGB2 CEP95 SERINC1 SERINC2 SERPINE2 DNAAF19
TYW2 MACROH2A2 ABI3BP RNF5 TAS1R1 NFU1 TSPAN19 PHYHD1 GATB MICAL2 CUL5 SAMD4A UBE2G2 PRR29 L3MBTL1 BICRAL MCM9 VPS13A HLA-DRA TRIM65 PDSS2 THAP12 C2orf15 CST7 S100B
UAP1L1 PTGDR TAF1 KLHL2 RSAD2 PIK3CA CASTOR2 PLOD1 ZNF609 GLE1 RHOG B9D2 NELFA DERL2 SERTAD1 HPD WDR73 PRTFDC1 KCNG3 BIVM-ERCC5 DISP3 TGM6 PDE2A NUDT3 METTL23
ELOA CTSF CDS2 THAP10 ZBTB7C PNPLA4 TCEAL8 CLEC11A SWI5 SULF2 ANGEL1 CAPZA1 CDK3 PORCN KCNA2 OR2V2 IRF9 IL11 SLC71A2 CCNC CARF ZGLP1 EXOSC6 C1GALT1C1 AGAP3
ERBIN BMAL1 AVIL CRYBG2 VPS37A GOLGA3 RUNDC3A VAV1 SLC75A1 KIF9 PRR5 FCF1 ETS2 PHC2 MS4A6A INPP4B DPPA4 APOC3 ZNF77 ITGB5 JUP PTBP3 RASSF8 FAM50A STXBP5
NLGN2 CCDC88B C20orf96 MBD6 NCR3 CBX8 LENG9 WIZ CCL27 CYB561A3 ADAMTSL4 SEL1L3 GPER1 MTURN CD34 PLXND1 RTP5 C2orf80 TEC DCUN1D1 ATMIN ERBB2 ZNF280D POLR1E RSRC1
TXLNB SNX25 NRG3 IMMP1L OR6S1 ERMP1 MADCAM1 PCDHGB5 BACH2 SP110 ACP7 RBMX2 FOXH1 CLPTM1L DOCK3 XRCC5 ITGB7 ZNF551 ABCB6 DENND4A GATA1 CAPN13 CASTOR1 LZTR1 TCIM
ECE2 IFNG METTL2B CLDN10 RARS1 TRMT10A PRR7 EXOSC9 B9D1 MCMBP NSG2 GPR35 MAIP1 PRDM16 RAB5IF STX2 CDH3 PLEKHF2 LMBR1L ABHD10 TEX2 NCSTN PHETA1 PRDM12 TATDN2
EDEM3 STK36 RADX PRPS1 ZNF696 PRLR EEF1AKMT1 NEO1 GPX8 CERK SELENOF HAPLN2 NDUFA13 CTPS2 INSYN2B COPZ2 HYCC1 CDHR1 SF3B4 CLDN23 IPO13 IDH1 BTN3A2 IARS2 PSMD5
NOCT STIM2 DNAH8 SERPINB6 AKAP8L FAM219A CRLF3 NCALD CTTN OIT3 DENND3 RIPK4 MMP8 FADS3 CCDC122 PHYH GRK2 RO60 IRAK3 PHB2 TXLNA PROCA1 NSFL1C XRCC6 ZNF534
NKAIN3 STRN FAHD2A TUT7 POLA1 AHCTF1 TMLHE ZSCAN16 ZDHHC8 RGS20 MARS2 COIL ARF4 ODAM AP2S1 ZNF630 MYH11 WDR89 THAP8 RBM22 SPPL2B TLCD3A EI24 PLPPR1 MATN1
MTSS1 FAM110A MEFV ZFP2 CEP70 ASF1B FANCF OGFR SRGAP3 EMSY ZNF804A KLHL22 MTBP PADI2 EMB BLTP2 OTX1 CHCHD10 SMURF1 RBCK1 GALNT9 HNRNPA0 UTP3 EXD1 TBCA
TF TANC1 NDUFA8 SMIM24 ADPRS KHNYN PMPCB RXRA VAPA RPL9 MPHOSPH8 POLQ IL3 SPOPL MYSM1 ANXA4 IPO11 DEPDC1 CFAP57 AIMP2 PBX3 LIX1L KCNT1 AFF3 TAB3
COX14 EIF4E2 MAPK13 PCDH9 EEF1G RARG KDM3B FZD2 SLC9B2 CORO1B LNX1 IFT57 CRHBP ZNF684 PYURF ENTREP1 PITPNC1 DTX4 PNRC1 VMP1 ARRDC4 TMSB10 BORA NECAP2 ALDH8A1
ANAPC1 LYPLAL1 NAA20 SEPTIN11 STX6 SMAD7 SLC16A5 ZFP62 PDIA4 SIAH1 STYXL1 BRICD5 OSR1 GRIN3B TRIM44 FNIP1 CDKN1A KYAT1 JUND CACNA1G GPR183 ZNF607 ACTBL2 ZNF233 ROCK2
GPR107 NEURL3 ZNF184 FOXJ3 SCNN1G ATF2 ZFP30 TRIM67 ADI1 TOMM6 PANK4 MTRF1L GCNT3 CCDC116 PPP2R2B RLIG1 LTN1 ANKRD33 ABI1 GRIN2A MREG FMNL2 C9orf50 PRSS3 SEC61A2
FAM241A KMT2D TEX38 ELOVL1 PABPC1L PDE7B DNM1L ABCA8 MAP3K10 LMO2 ZNF528 FAAP20 PRAM1 COMMD6 MRPL15 RBM48 NYNRIN NEFH GNL3L ERICH6 ELOF1 ACHE DPF3 ARID1A VPS26C
CD4 FER1L5 ERCC8 ARHGEF6 SAE1 KLC1 EEF1D SPG11 RCBTB2 ATXN2L FKBP14 ATM ZNF44 ADAM17 NCR1 SORBS2 RPS26 CSN2 CABP1 NUDT1 WDHD1 CHSY3 VRK3 EDEM1 NLRP6
CLSTN3 ZBTB42 IL13RA1 EPPK1 COX18 EIF4G2 DCLRE1A MUS81 FAABTP VAPB MPZL3 PRCC ANKMY2 FBXO22 TLK1 ZNF629 NUDT7 NMRK1 GPHRB NUTM2D ZSWIM3 AAAS TRIM68 CSKMT POLR1B
SDAD1 HPRT1 C6orf62 MAST2 LRSAM1 RRP1 ASPM CDKN2D SFXN1 PAN3 LARP7 RPP30 RPL32 KREMEN2 ITPRIPL1 HTR1A NUDCD1 EMG1 CWF19L2 TACSTD2 POU2F3 RPL22 SPACA5 DLGAP1 RABL3
AHI1 PDZRN3 DHFR2 CEMIP2 PRKAG1 ALG10 ZNF107 VAMP7 USP5 RTN3 IGHV1-69 COMMD3 INO80C CPT1B TBCK CHAF1B RNF175 MICAL1 BEND4 NAPB ENDOU RAB24 SSU72 SLA2 CENATAC
LY86 TSPAN18 MOB3C SLURP1 MRPL3 KNL1 SLCO4C1 SLC30A3 CYB5B BST1 ORC5 PARP14 ENO4 THEM6 EHD3 SLC39A6 ZNF571 CDADC1 KLHL8 ABHD17A PAX3 MED16 ZNF568 PILRA SNAPC4
FCAR TAS2R40 CSTA EIF4H DDX59 DISP1 KIF16B TSPAN1 DZANK1 AVL9 DAB1 ASL SKP2 PTOV1 LMNB2 DYNLRB1 UBASH3A MECR FASN MNDA PIGT GNAI3 METTL5 KDM4B MKNK2
PLPPR5 TRBV13 R3HDM2 SMCHD1 MEDAG NEMP2 IGLV3-9 BATF3 SS18L2 RBBP8 EBPL DMTN VCL PLAA SPNS3 PFKP KCNJ15 TTBK2 LRRC37B DCXR FTCD HDIP1 TPMT STK25 CCDC32
ZBED8L SHMT2 ZYG11A SDR39U1 ING3 MUC17 ELOVL3 DPYSL2 DCDC2C RNASE1 STX7 DYNLL2 FARSA RRM2 LUC7L2 PLSCR2 PFN2 CFH S100A4 XPOT GNPDA2 ELF3 C19orf38 CROT KLHL23
CDIP1 ADA NUP153 C2orf69 SLC6A15 NKPD1 PINX1 CEP295NL PIWIL1 SLC5A11 PLD1 SLC3A2 RAD54L CDH18 STBD1 SNX29 RCAN2 MID2 NDC80 PTPRK LRRC8C ZNF675 PSMB5 EPS8L1 RPL22L1
POU2AF1 NKAIN1 PKM NOAZFP SPATA2L AGO4 SCIN DNAJC27 CCNI WRAP73 TGOLN2 LSS ZNF2 MACO1 RPL26 KDSR KMT2C NUCB1 PTRHD1 RABGAP1L PSMC3 MRPS18A USP24 GNB4 CNOT11
ZFP64 TOPBP1 ATF7IP2 ELOC DEDD POP5 GNE TSPAN17 SBF2 NUSAP1 INAFM1 CAVIN4 STIP1 MIS18A INTS3 CD200 PEAK1 TCEANC2 PEX7 SCAI TRAPPC2B KLHL11 MS4A13 SLC4A11 PELI1
LGALS3BP NFKB2 MTDH TRBV27 UQCC6 VSNL1 TSPAN10 TUBGCP6 FBL SPRY1 RABL6 KEAP1 ZNF619 IGF1 PLK4 DHPS LYVE1 LETM2 REL RAD9A SLC6A6 CCT4 DLGAP4 TMEM178B DNAAF2
NACC2 KLF7 EMID1 RAB10 SLAMF6 TRAK1 SKP1 MRPS28 CHMP3 SIGMAR1 THBS2 CSNK1G3 RABEP2 MS4A1 SLC17A9 KLC2 SEC22B CD19 ARPC4-TTLL3 BUD13 TNNC2 PNMA3 TMC5 PGM1 EFNA1
EGFL7 FTCDNL1 S100A1 PLCG1 SEL1L2 TAF5L RNF26 MYOF FRA10AC1 RAD21 PYY CLCN7 BTN3A3 PYROXD2 DYNC1LI1 FRRS1L ARMC2 CCZ1B PELP1 LIPT1 ZFYVE1 ZKSCAN4 PLCXD1 SLF2 PIF1
ELAC1 MAP6D1 SYT1 CCDC181 SLC7A11 GRHPR TFF3 GPR3 NPTXR BRSK1 TMEM8B LRGUK UPRT IL12A CIDEB CC2D1B TCF25 TADA1 SIRAL2 ANK2 RPH3AL COMMD8 EIF4G1 ERBB3 TNFAIP3
UBAC2 PCSK5 HTRA4 VOPP1 MAPK10 KIDINS220 INSM2 POGZ PRMT1 NRROS TRAPPC11 BCL7C CALHM2 CC2D2A POLR2J3 POLR1H HNF1A FOLR3 FZD7 PLEKHF1 MBTPS1 ASDURF GBP2 TIMM17A RUNDC3B
LRRCC1 FNDC1 CFAP44 DDIT4L CD47 ZNF616 ZNF839 WARS1 UBXN2B NUCB2 USP54 VAMP2 KIAA0040 SSR4 WDR20 KDM5C HEXIM1 NSMCE4A SCAF11 ABCC5 RAPGEF6 OGFOD3 PNO1 DOCK7 COLQ
ZNF213 HMGN3 CSNK2A3 WDR83 TAFA5 HSD17B12 POLK SAMD15 ZNF425 FZD1 POR CSTF2T NPHP3 SARNP KCNK10 PLEKHA1 FLRT2 MYH10 CHST1 HDAC11 FLOT2 RANGRF METTL25 FAS SH3BGR
CRTAC1 MTHFD1L PUS7 SF3A2 VPS36 SPAG9 ZDHHC22 S100Z GOPC GBF1 NDUFAF5 RAB37 COA1 AQP11 TRAC PCNX1 VRK1 FYCO1 FIMP1 SCAF4 DPY19L3 DENND1C MRPS12 FLNA RP2
MPV17L2 UFC1 LRRN2 CCNB3 MRI1 ARF1 GPR160 PGM3 HPS1 SEMA4B SDF4 DOT1L SPR AMIGO1 ARSD KAT5 BSND KRAS ACAA2 SPMIP6 AMOTL2 NDUFAF1 ZNF507 ARHGEF25 ROGDI
SLC1A4 CNPY2 RHCE QPRT MCEE RIMS1 TENM2 RARRES1 THOC3 WNT3 ZNF782 ARK2C RNF11 ELOVL5 FAM107B C6orf89 ZNF410 PTCD2 NALF1 CPSF6 SLC35D4 SEPTIN10 ADIPOR1 MMP9 TBC1D12
TNKS2 CTSZ CMTM2 RFNG AGO2 INSC SUDS3 COPS8 ARC M6PR PARP6 NEDD8 SREBF2 KRT2 LRCH4 FOXO6 TICRR ZNF549 GRTP1 GGT1 PLAAT5 CD86 BIRC6 ZNF491 BYSL
NDST2 TMX3 ZNG1C REV3L CD2BP2 SEH1L HNRNPDL NKAIN4 TRIP10 FDFT1 CEP112 XRN2 HYAL4 ZFHX2 SGK1 SMCO4 FGR ST14 ARHGAP4 TSNAXIP1 SLC9A7 FGL1 CARD19 PRNT MMS19
ZNF483 RNF227 GIGYF2 TEFM CREB5 INTS1 FAHD1 RAMAC SLC13A5 WDR64 LRRC4C SH3YL1 PLCD4 LHPP ZNF30 ZNF615 FOXL2NB TRIAP1 IL18RAP TCEAL1 YIPF6 CLDN1 ENKUR CFAP20DC SLC6A8
ANTXR1 LRP3 BORCS7-ASMT MECP2 NDRG3 PROS1 NFIB NFKBID PILRB COX19 FANCC TRIM22 CYP26B1 JADE1 SARAF NIPAL1 PARP12 ISCU MATN2 ADAMTS4 AARS1 PAIP2 KCNJ12 PCDHB7 VPS13D
PPP6R2 ERICH5 DLD ABCA5 KCNAB3 NR2C2AP HNF4A IRF8 PRSS45P FRMD6 ANKRD7 SCARB1 PDGFB NLRP3 CMYA5 ZNF530 GPR158 SAXO1 HOXA6 ZEB2 LNP1 DDX46 SUSD4 SLC25A24 KRTAP5-6
FBXO15 CDC73 LITAF SRRM3 ANKRD18B NUCKS1 JAML NOL4 FYB1 ACOT4 SLC16A2 ZNF581 IFT56 PRDX6 CD276 KLK13 DPM3 NWD1 IPO9 RALB COXFA4 LEFTY2 CALHM6 TIMM17B TCAIM
SEMA6D ACAP2 MAP4K1 KANSL1L FRYL MARCHF3 CCDC86 CCNYL1 CLEC2L ACCS RBAK-RBAKDN BLOC1S5-TXNDC5 TMEM169 PTPRF SENP5 HSPBAP1 H1-4 PXMP4 RIC8A TMA7 DISP2 TOP3B COG5 FAM117A TLCD5
SLC5A12 C20orf144 MRPL46 SMAD6 ZNHIT2 PXDN TAF13 SACK1F TAGLN2 TOP2A TM4SF18 IL4 ITGB3BP PREPL COMMD7 FANCA DMXL2 MAGEB2 PHF23 CXCL8 EGFR EFCAB5 STON1 FAF1 MTMR7
ATP8B2 PLAT PADI1 ZNF232 PYM1 MPP2 DNAJC5B TBC1D22B GUCY1A1 SNAPC1 COL1A1 SFT2D2 POLR3H MELTF PREB TRIM24 ARL6IP4 AKAP10 ZBTB44 MAML3 TMED3 MTMR14 ZDHHC3 SLFN13 ZNF322
HDAC10 TSPAN14 GRM8 MSRB1 TFAP4 PRMT6 IGHV1-18 FBXL14 RTN4 ROCK1 CREG2 NAA15 TMEM120B GABRP C12orf56 RFX8 CAD ZIM2 MS4A4A CCDC149 ACADVL SHROOM3 CTBP1 PRMT7 ZDHHC5
NT5DC4 ZNF100 SAMD13 CFB CTSS ZNF414 SMN1 PSMA8 ABR RBM34 ZNF25 ZNF211 BABAM2 GJC3 KCNS1 CHD9 SLFN11 RAP1GAP CCDC185 POLR3G CCDC196 GOLM1 HJV MYCT1 MMRN2
B3GNT7 ZNF527 HCST ZNHIT1 WRNIP1 LRRK2 TCFL5 OSBPL3 RBM8A PCDHGA2 TEX22 POU3F1 AGBL3 SLC18B1 CLK4 POLG2 ECSCR SLC68A1 UBE2M TTC17 TPP1 ZFTRAF1 ERVMER34-1 PRPF18 RBMX
HOXB7 TBC1D17 BAG1 RBM3 INPP1 GALNT15 EFHD2 DYNLT2B SLF1 ZNF627 KLHL21 TNFRSF12A NTRK2 ZP2 C21orf58 TXN RDH14 SIM2 CASC3 TNFRSF10B AKR1E2 WIPF1 SDHA EXOC7 ADAM12
NME1 FCRL6 CMC4 CSRP2 KLF3 HMGCS1 TOR2A SNX14 ARHGAP21 RAB5C CFAP99 SLC2A11 PKHD1L1 CERCAM RNF183 GPHA2 FOXD2 FAM217A ITPKB MCAT RAB11FIP5 CDKN2C CTSL AGAP11 OIP5
SPAG7 PLAG1 ITGA2 TSPAN11 LOC102724560 PHF12 RNASEK-C17orf49 SLK CDH5 CTBS CALR TMEM132E ZNF703 LIPA GRID1 HECTD2 TBC1D32 OFD1 ABCB8 PDCD5 SLC10A7 RAB22A IQGAP3 AKIP1 CFAP43
KLK15 POLM INO80B ZDHHC11B TCN2 ERGIC3 CAMKMT KCNK5 FAM222B SNCA IL9R LRRN3 ICAM4 PCK1 BMPR2 NEK4 NQO2 CD70 NSD1 ZHX1 CIT RNF111 DENND6B RGS5 DCTN2
PON2 SYNRG CFAP184 CHMP1A TAF9B ARHGAP32 RNF185 ASPA ATIC NOM1 MASTL SRGN SCX ZNF468 GALT SHPRH SEC16A ZC3H8 COXFA4L3 PLCXD3 NFE2L1 STK16 SFR1 CNOT6 RAPSN
UGT8 CD320 APBB1 PRKCH WDR3 LTO1 SMC6 GTPBP4 PRDM5 MCM3 RPA1 SIPA1L3 SPECC1 TUSC2 IL1RAP SCRN3 UBE2R2 NBEAL1 CDC42EP4 MEGF6 EIF3K NRK VWDE STAG3 RAG1
CEP55 HDAC2 GPX7 ODC1 RPS8 GIPR SLC19A1 BEND2 GLIS2 CCAR1 HSPB2-C11orf52 NPVF TRIQK SLC9A2 ST6GALNAC1 FANCI DDX49 PARG OR9A4 CDH11 ATL2 CTPS1 SCML4 ZNF705A DYNLT3
NICOL1 SRRM5 ZBTB8B CWC27 POLG NLRC5 MT1G SPATA3 TRIM39 SHCBP1L ARHGAP11A RNF181 TYSND1 DNASE1L3 RNF207 PYHIN1 NAPG PNPO TNFRSF1B PROSER1 ZNF573 CRIPTO HOOK3 QTMAN KBTBD7
GRWD1 FANCE RNF123 RHOT2 RIBC1 EGFLAM UNG ADAP1 SEC14L5 ANKHD1 SLC44A5 ENTR1 COA6 SUCLG2 MED26 GTF3C2 SIX1 FTSJ3 EDN2 C1D CDH23 APPL1 CARMIL2 SP100 ADSL
NSMF ZFP36L1 DOCK5 NR2F1 PRELID3A CIROP ACADL B3GNT3 UNC45B RNF6 MFAP1 ADHFE1 FDXACB1 MBD3L1 ARL9 MMP28 AJAP1 SCLY CD40 HDDC3 RBBP7 PHTF2 ZNF16 KRT13 ACVR1C
BLOC1S4 PLBD2 TSFM ZDHHC12 SLC5A1 RPL3L ISG20 C8orf88 DNAH9 ZFP69 MRPS31 SLC25A2 ADGRD1 TNFRSF6B KDM5D JAGN1 MIR1915HG PRRC2B MPZ ANK3 STK26 PLCL2 RAB32 ZFP82 ZSWIM9
CLYBL CIMAP1C CHRNA1 GIMD1 ISG20L2 SLC30A2 C19orf73 CLTC POLR3GL FAH KCNMB3 KRR1 VPS35L UPK1A CCDC14 IL11RA PRSS2 CENPO LARS1 TRAF5 CARD11 EIF4G3 CAPN12 RASD2 TAF4
TPT1 AZIN2 GOLGA7 MAP3K9 HSD17B10 LZTS2 UBAP2L CD2AP CTSB SPA17 PKD2 FOXM1 SPATA17 ABCB10 EFNA4 RBM23 IBTK SPMIP4 PRRT1 ZNF354A SCNM1 HJURP NIBAN3 PIGV LMBR1
JOSD1 BCL2L2 ACBD5 ZCCHC8 GINM1 YIPF4 DESI2 FUCA1 PSMD14 AGER FOXD1 SLC35A3 PRSS1 EFCAB7 EMILIN1 CENPE IFI44L GPR15LG MYO10 ATP8A1 SURF6 LMO1 MFN1 NOP53 LPAR5
TES CWC25 DICER1 TRIM31 TRDV3 UTP25 FOXN4 CITED1 HPSE GAS2L2 NAGPA MPP4 FHIP1A TPD52L1 FAM107A TAS1R3 JPH1 PLK1 STAU2 CHGA LMAN2 AIFM2 TTC21A VPS53 DCHS2
LHX2 LAPTM4B ETV5 PTGR1 RAB34 CSTF2 POLDIP3 DDX50 GSG1L HIRIP3 RNF208 NRM ADD1 RAI1 CYP1A1 LRP5 SLC4A1 ADAMTS18 KCNN1 CCNB2 HYI TMEM145 GOLGA8M G6PD GMNN
EIF3H POU6F1 ZNF625-ZNF20 GSTT4 CBR1 DNAJC9 DNAJA2 MOB3A NR2C1 CALM3 AFAP1 SPIDR NUDT12 ABCE1 ZNF445 VSIG4 HNRNPUL2-BSCL2 TMEM26 ARRB1 ATP6V1G3 NOX4 BTBD10 LRRD1 GBX1 H2AC25
PCOLCE ELL3 OPRL1 GPN1 NECAB2 L3HYPDH SMIM7 NPY2R HDHD2 MGAM ACOT7 COQ5 PIMREG AEBP2 SLC12A8 HTT DNA2 NFYC YIPF5 GTF2F1 FZD5 PARP10 NSRP1 CCDC85A ZNF597
ATP5MC3 RUSC1 MICAL3 TDO2 PRDX1 TMEM260 TFR2 CSPG5 RELN HS3ST6 SNCG BUD31 PTPA TMEM164 UNC119B SYSRN RNASE12 ATAT1 GUSB STRADB KCTD18 CSTF3 CHCHD2 NELL2 B4GALNT4
SLC47A2 CDKN2B MADD ATP13A4 TRIM58 TEDC1 PDCD11 RHOH NOP56 CACNA1A NAT1 IFIT3 MRPL14 EPG5 QTRT2 NGRN GNL2 EGLN2 CALHM5 PLXNA2 NRSN2 COL5A1 GDPD1 YJEFN3 NDUFA12
BCL11B NDUFA6 SMYD3 ABTB2 B3GAT1 GAMT GALK2 S100A5 SEMA4D KCNC4 STAU1 ATP5PF REXO4 LAMTOR1 MAP3K1 DRD3 TUBB NDUFA1 GNPTG ARHGAP45 TRMT112 TWNK R3HCC1L TYRP1 POPDC3
NDUFAF2 PALB2 SULT6B1 RXFP3 DCAF6 SPRING TMUB2 BPTF ZNF169 PLTP GATA2 SFTPD KRT36 CTF1 FOXN2 WDCP HVCN1 BRPF1 DTWD2 EIF2B1 DTL CD48 LHX3 P4HB SLC6A13
SGTB PPFIBP2 SOST ARHGDIA PLB1 RPTOR TRAT1 SLC12A7 PROB1 TMEM192 H1-1 NRXN3 BLTP3A IRF6 SLC38A7 KRT15 RNASE6 BAIAP3 ADH4 PCDHB2 FNIP2 BICDL2 RACK1 EEF2K SOD2
SLC2A4 DPEP1 WDFY1 TRAPPC2L TRBV28 MCRIP1 MPPE1 KRT77 TIMM8B BUB1B ATRAID ZNF266 GGTLC1 MRPS27 CPSF3 AREG SPOUT1 GSPT2 ARHGEF3 SPHK2 GFY GM2A ZBED2 ETNPPL TARP
LHX9 ODR4 PRRT2 TENT4A MFN2 TANC2 WBP1 AHDC1 LRRC8B ATF7IP TRAK2 OR10P1 SPTBN4 EXOC1 NFKBIL1 TAT OLIG2 FDPS ZNF496 ADAM19 MRPL52 XDH RPL37 GJA10 RERGL
CMTM1 TADA2B ZNF622 NPHP1 VGLL3 SUGP2 PPIG CD96 KCMF1 ZC3H15 ERI2 KIAA0586 RDH11 MMP10 DDIAS ZNF813 BPIFB4 PRIM1 CES1 RBM6 NAT14 RIPOR3 STAT5A RPF1 PMFBP1
CATSPERQ TLR8 TRPC5 ARAP2 RFC3 PCTP GPR55 TRIM37 GNAZ WDR45 KCNK17 MIS12 SMCO2 GPR153 LY6K SLC25A30 TTC6 ASPRV1 CHRNA10 CDK5RAP2 C18orf21 CYP27A1 DBF4B PFDN4 USP4
SLITRK5 SLC2A1 DHX34 TBC1D22A GAS2L1 ARIH2OS CCDC180 AZIN1 AUNIP PDE6G DERL1 CEP20 GMFB MBD3 YPEL1 PDE1C USP44 DCHS1 C11orf68 SERTAD4 HSD17B11 KPTN EXOSC1 SACK1A YEATS4
CYBA ZNF700 ETNK2 ABCC1 ENTPD7 ADRB1 PFDN5 HUNK AFTPH NAA50 SSR3 ZFP91 ATAD2 RRP1B ARSA AMER1 BMP10 RPS3A NCBP1 PI4K2A MTERF2 ANKRD39 SRPX ACACA ICAM2
DNAJB4 DYNLT4 SLC25A21 PLA2R1 TRIM5 CCDC112 HOXC6 BACE2 SHC3 CTSC CIMAP3 EPHA2 S100A13 LMAN2L PDE8A EPB41 TRPM7 RITA1 CR1L DHX35 PGM2L1 ZBTB4 DCAF5 SEC11A TEX53
MRPL43 MTCP1 THBS1 SMAP1 C3orf70 TAC4 TRIM59 MAGOH MYRF ANKS6 HAVCR2 NLN RNF222 PDZD7 DYNLL1 AUP1 IFNAR2 LINC02914 ZNF230 SHBG FBXO17 UBE2B IL5 ATP1A1 YLPM1
WDR77 DNAH6 C3orf86P MPV17L RALGAPA2 ARMH4 YWHAH TTC3 CEBPD DYRK2 MCCC2 ABHD4 CRELD1 IGLV4-3 FAXDC2 TRIOBP LRFN3 H2AZ1 NDUFS8 KLRF1 FIRRM CD8A FBXL4 LMTK3 PDXDC1
DHRS11 PRDX5 SCRIB TRIM55 ZNF778 KHDRBS3 MECOM VPS52 LTBP4 TSC2 MTTP FAM89A CSRP1 SNRPA C4orf46 CAPN10 TTLL13 TRIM16L ACTR5 MAPK8IP1 AASDHPPT IQCE NCS1 SETD3 SLC7A9
ATP6V0E1 ZDHHC2 INTS9 SMIM29 CHRNA2 NLE1 PCCA ARMH3 RAB26 H6PD FASTKD5 ERCC2 LOC100505841 COA5 MAP2K3 SIGLEC8 GJA4 PRKAB1 SZT2 TMED2 PNPLA3 TPX2 GSAP STOM TTC4
CCDC178 ZNF841 ANAPC10 DCDC2 IRX3 KRI1 FHDC1 RPS4X ZP1 NUDC CDH8 ARNT2 PHKA2 SORBS1 EOLA2 CCR9 KIF3C SDCBP2 SPINDOC MAP1LC3B2 SART3 SIAH2 ZBTB7B TMEM120A TMIGD3
CLCN2 CCR1 HAL ING2 TLE1 ITPKA ATF3 IGSF11 ASTN2 SAMD9 ARHGAP29 APTX TGIF2-RAB5IF QTGAL COL4A6 EMC4 IL1RN SEPTIN8 BEST1 GPLD1 PRKAG3 BEAN1 TBX20 HACL2 RPL36A
PLCB2 ZBTB49 CCL3 CFAP410 STK3 FOXA2 TMEM183A DCAF16 ALKAL2 OCEL1 ZNF649 ARPIN ZNF474 PRR14 KDM2B EDIL3 NDST1 NAALAD2 DIRAS1 ZBTB5 WDR38 PER2 SEC13 PAK2 ZNF345
C10orf53 CCDC110 EPHX1 IGF1R SLC8A3 PKP4 DYNC2I2 ZIK1 THEMIS MXRA7 ZBED8 IFT70B PRKACA FAT4 PCYOX1L PGBD2 NPM3 SGO2 NEMF MGAT1 PROX1 ANKRD36C SLC46A3 CEP192 XYLB
EGF ATG7 OSBPL8 TMEM229B SPOCK2 AMFR TGFB2 PSMC3IP ELOVL4 TSTD1 NRGN ZDHHC19 DR1 OSTM1 SLC16A13 ODAD1 ERP29 PHKG1 SGF29 TIMP2 SIPA1L1 ME2 SELENOO SLC6A16 SEC14L1
SLC5A6 DHRS9 SEC24C ZNF337 STEAP4 PER3 ADGRV1 MYT1L MSL2 ARL5B CRNN PYCR1 OXLD1 PPM1B ACSS2 ANGPT2 TMEM9B DCTN3 DOCK6 CCDC117 OAZ1 BTAF1 FERRY3 NGLY1 ARHGAP40
SPP1 ZNF670-ZNF695 CEACAM7 MAG HPS6 EEF1B2 SYT9 NDUFAF3 PSMA3 GNAT2 LIMCH1 STEAP2 HPF1 ACADSB BRSK2 DPP6 DLL3 PLAC9 CACNA2D4 ZNF587 HAUS6 BAIAP2 MGST2 PEX12 ST6GALNAC6
RBBP4 ZNF493 NECTIN1 LINC03040 KLF6 PSMG4 IFIT1 CILK1 CPNE9 TULP4 BAIAP2L1 TMBIM1 BRINP3 HIC1 TMEM123 F8 SEC62 CIB1 TMX4 RNF217 TULP3 NAA10 PBRM1 NSD2 MRPS5
FBXL13 RDH12 KLHL4 SP1 BOK CIITA ZNF148 ANKRA2 PHB1 RPS19BP1 MCF2L CACNB4 SMURF2 NRP2 SLC35D3 HLA-A ANKRD44 ZNF638 SOCS7 ZNF845 SCN4A ZNHIT6 HAVCR1 DLG5 PPP1R14A
PLEKHN1 TNKS DDX51 MID1IP1 INKA1 UBTD1 ORC3 HARS1 ALDH3A1 SYCE1L C4BPB TATDN3 CYRIA KMT5B ZNF646 ALG1 RAP2C OAZ2 GINS2 H2BC14 RFESD SH3RF1 EPS8L2 TEX54 MROH8
SLC25A40 CCDC198 TUBG1 TESPA1 AKR1B1 LOXHD1 RPGR CCR10 GPATCH4 MIF PIP5K1C DNAAF10 RECQL USP1 LHX6 HIF3A YAP1 FLT1 ADAMTS14 MTRF1 YARS2 ETHE1 NFYB MCHR2 CYP4V2
IGHJ1 CTU2 RORB TBX4 TRMT2B GNL1 GPR173 ST6GALNAC2 APBA1 FAM181B ADGRG4 ZNF780B RAD51B RNF225 SH2D4A FJX1 NLRC4 ZDHHC4 PPM1E MDK DNAH1 SLC6A5 ST3GAL2 HEBP1 CHRNB1
MRNIP AMACR PTMA SPTSSB UBL5 XPO6 TEX9 ABHD18 RMI1 FAM151A SLC60A1 AP3B1 PTGER3 MTPN CLCN3 NIPAL4 CLEC2D CHRM4 THEM4 PDCL3 SYTL3 WIF1 DGKG SELENOW TTC7A
SAT2 P2RX6 ZMPSTE24 IKZF1 GREB1L ALKBH4 EFR3B TCP11 NEDD4 ZSCAN32 CHP2 BAZ2A SLC6A12 RAB11B CCND3 GGT7 ARFGAP2 PNMA8C RGL4 KHSRP CBLN1 H2AC18 FAM174C ZSWIM5 KCNK4
ZNF691 EHD4 PABIR1 LMO7 LRIG1 EVA1B PSEN2 KLF16 CCDC3 ZNF695 CD52 PLXNB1 VANGL2 DBR1 TNS3 PPP5C LHFPL4 NF1 CEND1 SSR2 RASIP1 PPP1R11 MUC13 CDC16 ENTPD8
SLC17A7 FSTL3 PAOX AAR2 CCDC92 IKBIP DLX6 ZSCAN26 RB1 RRAD CCDC192 ABHD14A LAT2 CEP128 ZNF276 CIDEC CAPN5 TNNI3 CITED2 HIBADH NAA11 IRS2 GADD45GIP1 PISD PANK1
CFAP144 TRMT1L TREML2 ERN1 TDRD6 MRPS7 SFMBT2 PPM1M SNAP23 SSPN DENND2D MT1X C1orf54 BRD10 TLK2 ST6GAL2 AASS TMEM74 USO1 FLT3 TAB2 JMY ENPP3 USHBP1 EBF4
ANKRD60 RETSAT TRIM46 PTPN2 SPACDR ZNF706 FAM13C SNX13 ZBTB25 VAT1 CCN2 PRLHR GALK1 KRT8 MED9 PLA2G4C SSTR5 PFKM SLC66A2 ARMC5 PPHLN1 CEP57L1 WDR90 ARL3 PPP6R3
TMEM69 OXSM PHF24 ARID4B ATF7 POLR2G NINL CALCRL EPAS1 DGCR6L KIF12 RBMXL1 ZNF791 TNFSF9 SLC25A19 CCDC78 ARL2-SNX15 DARS1 DNM3 RIDA HLTF PLCB3 MTR CRYZ GSTA4
MRPS24 HNRNPH3 MAGEH1 CTSH KIF3B MTMR3 STARD9 DCK CERS6 TSC22D2 CCDC82 PTGFRN HOXA2 LENG1 RAB9A C1S CCNE2 MRPL37 KCTD12 NR2E3 MBNL2 MAFA YPEL4 TRAV8-2 RNF138
ETV7 EVI5L SPRTN NPR2 MPHOSPH9 RAVER1 MRPS25 SCO2 SNUPN TMEM184C NUMB LCN15 ZBTB33 GPSM1 METAP1 TLR3 CCL3L1 ROR1 SFRP2 LONRF3 DDX47 FAM133B PECAM1 BMPR1A IFT74
SYNJ2BP-COX16 SERTAD2 RAB31 GIMAP2 NIP7 DIAPH2 TSPYL2 DDX39B METTL18 FAM217B PRKCQ CCNT2 SAXO4 RABEPK UCHL1 HERC4 ZYG11B RCN3 CDK14 ZNF747 MANBA SHOC1 DUSP2 ATP5MF-PTCD1 RASL11B
NPBWR2 GUCY1B1 HES7 STMN1 NDUFA7 ADGRL4 GLP1R PPOX AFF1 MPRIP FOXN3 KRABD5 SLC12A9 NKD2 GRAMD4 MANEA GSTK1 PUS10 FCHO2 GDF11 ATRNL1 GALNT1 GOSR1 WDR26 SNRPC
MMP25 POFUT4 TRMT61A SLC38A11 TUBD1 KIF13B IKZF5 NOP58 ZC3H13 VTI1A YBX2 C12orf42 TDRD3 KCNMB2 RBFA RRN3 ODAD4 FKBP2 DKK2 SEMA7A CUX2 KCNAB1 C1QTNF9 TFAP2A TTC29
CHMP2A DNAAF11 FOXC1 THADA TIGD5 TOR1B HNRNPD USP15 IFI6 NEURL2 LCA5L TBC1D7 THSD1 SLC38A10 SOWAHC EXO1 PSMD9 ELAVL3 PLPP2 UCN CSRNP2 ECH1 SCFD2 NPLOC4 WDR13
TOP1 MLPH PARD6G GOLGA7B LILRA5 TMEM138 ATXN7 LRRC23 RXRG QKI TAF8 CAMTA2 GPS1 DUSP19 GALM PPIE ACKR3 PNMT SOX17 SERHL2 SNAP47 NOG MAFF NAB1 DHCR7
ITPR3 SPMIP2 GCNA PUS1 TJP2 CGNL1 B4GALT6 POM121 FLAD1 BTBD7 RNF13 FAM241B SAMHD1 SLC27A1 LINS1 ATG10 ACSS3 BTG2 CHAC1 ZFP41 CCL24 SIGLEC15 ARHGAP26 PALD1 RNF10
